# double-strand break repair (GO:0006302)

Organism: Danio rerio
Source: FishEnrichr library GO Biological Process 2018
Set type: genes annotated to a Gene Ontology biological process

Genes (51):
xrcc4 nbn aptx ercc4 rnf8 cdca5 fbh1 eme1 si:ch1073-147h9 vcp zswim7 smarcad1a wrn ube2nb fan1 rad52 hus1 rnf168 dclre1b mcm9 eme2 rad21l1 nsmce1 lig4 brcc3
dclre1c LOC101887157 recql4 rad21a sem1 rad21b mta1 nabp1a recql uimc1 smarcad1b rad51 rec8b msh2 tonsl dclre1a parp3 recql5 sfr1 tdp1 aplf trip13 tdp2b mms22l pola1
blm
